# phosphatidylglycerol acyl-chain remodeling

Organism: Rattus norvegicus
Source: Gene Ontology annotations
Aspect: biological process
Evidence codes: IEA electronic annotation; ISO sequence orthology

Remodeling the acyl chains of phosphatidylglycerol, through sequential deacylation and re-acylation reactions, to generate phosphatidylglycerol containing different types of fatty acid acyl chains.

Genes annotated directly (2):
- Serac1 (serine active site containing 1): involved in, ISO
- Pla2g2f (phospholipase A2, group IIF): involved in, IEA; ISO

Identifier: GO:0036148
Synonyms: phosphatidylglycerol acyl-chain remodelling
Parent terms: is a phosphatidylglycerol metabolic process
